Organism: Mus musculus
Source: Mouse Genome Informatics, Mammalian Phenotype annotations of single-gene genotypes

Genes whose perturbation gives this phenotype (34):
- Adamts5 (ADAM metallopeptidase with thrombospondin type 1 motif 5): Adamts5<tm2.2Lex>/Adamts5<tm2.2Lex> PMID:20036347
- Aspa (aspartoacylase): Aspa<tm1Mata>/Aspa<tm1Mata> PMID:10894262
- Bambi (BMP and activin membrane-bound inhibitor): Bambi<tm1Mahu>/Bambi<tm1Mahu> PMID:20107078
- Begain (brain-enriched guanylate kinase-associated): Begain<tm1.1Tayk>/Begain<tm1.1Tayk> PMID:27785460
- Dlg4 (discs large MAGUK scaffold protein 4): Dlg4<tm1Grnt>/Dlg4<tm1Grnt> PMID:12593798
- Elane (elastase, neutrophil expressed): Elane<tm1Sds>/Elane<tm1Sds> PMID:25915831
- F2rl1 (F2R like trypsin receptor 1): F2rl1<tm1Bpd>/F2rl1<tm1Bpd> PMID:17623652
- Gt(ROSA)26Sor (gene trap ROSA 26, Philippe Soriano): Gt(ROSA)26Sor<tm1(RNU6-RNAi:Trpv1)Thch>/Gt(ROSA)26Sor<+> PMID:18249134
- Hcn1 (hyperpolarization activated cyclic nucleotide gated potassium channel 1): Hcn1<tm1.1Lex>/Hcn1<tm1.1Lex> PMID:18936078
- Ifngr1 (interferon gamma receptor 1): Ifngr1<tm1Agt>/Ifngr1<tm1Agt> PMID:19923276
- Lep (leptin): Lep<ob>/Lep<ob> PMID:19620723
- Lpar5 (lysophosphatidic acid receptor 5): Lpar5<tm1Zcv>/Lpar5<tm1Zcv> PMID:23039190
- Mc1r (melanocortin 1 receptor): Mc1r<e-J>/Mc1r<e-J> PMID:15277941; Mc1r<e>/Mc1r<e> PMID:15994880
- Mmp24 (matrix metallopeptidase 24): Mmp24<tm1Ski>/Mmp24<tm1Ski> PMID:14741353
- Nbl1 (NBL1, DAN family BMP antagonist): Nbl1<tm1Saki>/Nbl1<tm1Saki> PMID:15033178
- Ngf (nerve growth factor): Ngf<tm1Gne>/Ngf<+> PMID:8137419
- Nmur2 (neuromedin U receptor 2): Nmur2<m1Hzg>/Nmur2<m1Hzg> PMID:17030627
- Npc1 (NPC intracellular cholesterol transporter 1): Npc1<tm1Tacf>/Npc1<tm2Tacf> PMID:28167839
- Ntrk1 (neurotrophic tyrosine kinase, receptor, type 1): Ntrk1<tm2(Ntrk3)Apat>/Ntrk1<tm2(Ntrk3)Apat> PMID:15247919
- Oprk1 (opioid receptor, kappa 1): Oprk1<tm1Kff>/Oprk1<tm1Kff> PMID:9463367
- Oprm1 (opioid receptor, mu 1): Oprm1<tm1Kff>/Oprm1<tm1Kff> PMID:10835636; Oprm1<tm1Uhl>/Oprm1<tm1Uhl> PMID:9037090
- P2rx7 (purinergic receptor P2X, ligand-gated ion channel, 7): P2rx7<tm1Ipch>/P2rx7<tm1Ipch> PMID:15777864
- Prkcg (protein kinase C, gamma): Prkcg<tm1Stl>/Prkcg<tm1Stl> PMID:7731960
- Ptgds (prostaglandin D2 synthase (brain)): Ptgds<tm1Ohy>/Ptgds<tm1Ohy> PMID:9892701
- Ptger1 (prostaglandin E receptor 1 (subtype EP1)): Ptger1<tm1Sna>/Ptger1<tm1Sna> PMID:11375261
- Ptger3 (prostaglandin E receptor 3 (subtype EP3)): Ptger3<tm1Sna>/Ptger3<tm1Sna> PMID:11375261
- Ptges (prostaglandin E synthase): Ptges<tm1Lpa>/Ptges<tm1Lpa> PMID:14566340
- Scn10a (sodium channel, voltage-gated, type X, alpha): Scn10a<tm1Lex>/Scn10a<tm1Lex> PMID:19931571
- Scn11a (sodium channel, voltage-gated, type XI, alpha): Scn11a<tm1Lex>/Scn11a<tm1Lex> PMID:19931571
- Slc17a6 (solute carrier family 17 (sodium-dependent inorganic phosphate cotransporter), member 6): Slc17a6<tm1Lex>/Slc17a6<+> PMID:17108179
- Tac1 (tachykinin 1): Tac1<tm1Bbm>/Tac1<tm1Bbm> PMID:11433347
- Tacr1 (tachykinin receptor 1): Tacr1<tm1Sph>/Tacr1<tm1Sph> PMID:9537323; Tacr1<tm1Sph>/Tacr1<tm1Sph> PMID:11433347
- Trpm8 (transient receptor potential cation channel, subfamily M, member 8): Trpm8<tm1Lex>/Trpm8<tm1Lex> PMID:17481392
- Trpv4 (transient receptor potential cation channel, subfamily V, member 4): Trpv4<tm1Rck>/Trpv4<tm1Rck> PMID:16597741

Further genes annotated to more specific terms (237):
9430015G10Rik Abcc3 Abcc4 Acp3 Adcy1 Adcy8 Adgrg1 Adnp Adora1 Adora2a Aff2 Agtr2 Aldh2 Arid1b Arrb2 Arx Asic3 Atp1a3 Atpsckmt Avil B3gnt3 Bace1 Bbs2 Bbs4 Bdkrb1
Cacna1a Cacna1b Cacna2d3 Calca Camk4 Capn7 Caskin1 Ccdc141 Cckbr Cd200l2 Cd200r1 Cd274 Cdca8 Cdk5r1 Cfap276 Cgnl1 Chd7 Chrm2 Chrna4 Chrnb2 Clcn6 Clp1 Cnr1 Cnrip1 Cntnap2
Col1a1 Cp Cpe Ctsc Dclk1 Dhtkd1 Dolk Drgx Dtnbp1 Ednrb Elp1 Eps15l1 Erbin Esr1 Esr2 Faah Flnc Fmr1 Frmpd4 Frzb Fxr2 Gabbr1 Gabbr2 Gabra4 Gabrg1
Gabrr1 Galr2 Gbx1 Gena200 Git2 Gnao1 Gnaz Gpr139 Gpr3 Gpr82 Gria1 Gria2 Gria3 Gria4 Grik1 Grik5 Grin2a Grk5 Grm5 Grm7 Hdac4 Hdc Hivep2 Hmgn3 Hoxb13
Hoxb8 Hoxd1 Hpcal4 Htr1f Htr3a Htr7 Ighmbp2 Il10 Il6 Ireb2 Kcna1 Kcna6 Kcnd2 Kcnip3 Kif1a Kmt2d Kmt5b Lgals1 Lmo7 Lpcat2 Lrp3 Lxn Madd Map4k5 Marveld1
Mcph1 Mecp2 Mettl15 Mgll Mir29a Mir34a Mmp16 Mmp9 Mrgprd Mrgpre Myt1l Nav2 Ndn Ndufs4 Nf2 Nfkb1 Nipsnap1 Nos2 Npb Npepps Ntn3 Ntsr1 Ntsr2 Oprd1 Oprl1
Osm Oxa1l P2rx2 P2rx3 P2rx6 Pcsk2 Pde8a Pdyn Penk Pirt Pitx3 Pm20d1 Pomk Ppard Ppm1f Ppp1r14c Ppp2r5d Prkar1b Prlhr Prokr1 Prx Pstpip2 Ptgir Ptgs1 Ptgs2
Ptprg Ptprz1 Rab18 Rab7 Rac3 Ralbp1 Rapgefl1 Rars1 Retreg1 Rgs18 Rgsc796 Rnf170 S100b Scn9a Sema6c Serpina3n Shank3 Slc12a5 Slc12a6 Slc33a1 Slc40a1 Slc5a7 Slc6a2 Slc6a9 Slc9a9
Smc6 Smn1 Snx11 Sod1 Spp1 sps Sstr4 Stmn2 Stoml3 Tafa1 Tafa4 Tamalin Tecpr2 Thop1 Tlr2 Tlr4 Tmem87a tmgc38 Tmprss9 Tpp1 Trim14 Trim2 Trim23 Trpa1 Trpc6
Trpm3 Trpv1 Trpv3 Tsc1 Tshz3 Uchl1 Ucp2 Usp14 Vwa1 Whrn Zfhx2 Zfp106

Phenotype: abnormal pain threshold
increased or decreased average level of perception of pain
Identifier: MP:0001970
Parent terms: is a abnormal touch/nociception
Child terms with annotated genes: abnormal chemically-elicited antinociception (29); hypoalgesia (173); allodynia (15); hyperalgesia (80)
